Organism: Xenopus tropicalis
Source: Gene Ontology annotations
Aspect: molecular function
Evidence codes: ISS sequence or structural similarity

Genes annotated directly (1):
- ndc80: enables, ISS

GO term: kinetochore adaptor activity
The binding activity of a protein that brings the kinetochore and another molecule into contact, permitting those molecules to function in a coordinated way.
Identifier: GO:0140483
Parent terms: is a protein-macromolecule adaptor activity
